# cataract 19 multiple types

Organism: Homo sapiens
Source: Rat Genome Database disease ontology annotations
Evidence codes: IAGP association of genotype and phenotype; ISS sequence or structural similarity

A cataract that has material basis in homozygous mutation in the LIM2 gene on chromosome 19q13.

Genes annotated directly (1):
- LIM2 (lens intrinsic membrane protein 2): IAGP from ClinVar; IAGP from OMIM; IAGP from ClinVar PMID:17576681; 4 more

Identifier: DOID:0110263
Synonyms: CATARACT 19; CTRCT19; LIM2-RELATED CONDITION
Parent terms: is a autosomal recessive disease; is a cataract
